Neoplasms, Radiation-Induced
Homo sapiens, DisGeNET, all sources

UMLS: C0027666
Class: Neoplastic Process

Score 0.3 or more (2):
CEBPA, CD274

Score below 0.1, mostly text-mined (9):
PTCH1, RET, F9, TAS2R38, CCDC6, BRAF, DMP1, MYC, NTRK1
